Transcription factor: PRDM6 (PR/SET domain 6)
Species: Homo sapiens
Database: ChEA3 tissue library, liver
Content: genes co-expressed with the factor in samples of this tissue

Co-expressed genes (300):
TYRP1 CCDC184 SMTNL2 EFNB3 RUNX1T1 GXYLT2 BOC PDPN BNC2 HAND2 CDH11 EGFL6 MAGEL2 ALOX15 ADAM33 ARHGAP28 PDE1A CPZ ST6GALNAC5 NAP1L3 ZSCAN10 RSPO2 LRFN5 GLI3 PMP22
HSPB7 NDN ITGA8 ROR2 ARHGEF10 ADAMTS15 IGSF10 MEST BNC1 COLEC12 CPXM1 TMSB15B CILP2 SRPX MFAP4 ZC2HC1A CAND2 VPS35L GATA6 SLIT3 RSPO1 CRB2 ADAMTS1 ZFPM2 DCLK1
PTCH1 TMEM88 PRSS35 PDZRN3 BTNL2 CILP HEG1 MATN2 AC006195.2 SERPINH1 GPR20 GPX8 NID2 KCNG1 SVEP1 ADAMTS9 LMO4 NAP1L4 FAM218A PKHD1L1 NECAB1 PROK1 LRRC75A TCEAL7 LUM
COL11A1 TMEM98 PDGFRA USP11 SUFU HPCAL4 NUDT11 AP2M1 NDRG4 PLAGL1 ISL1 MAP1B LL0XNC01-240C2.1 TMEM132C FBLN2 CADM3 MAGED2 ZMIZ1 TSHZ3 DES PTGIS PLD3 PODXL ADGRL3 RFLNA
B3GNT9 FBLN1 FZD2 ACTG1 WT1 HAPLN1 CRYGN MMP16 CCDC136 KIF26B WARS1 MAP3K12 ROR1 LGI2 PCDH8 HS3ST2 SPARC HAND1 VGLL4 PRKD1 PRICKLE1 ANK3 TAFA3 PAPLN GLT8D2
RPL35AP32 GPR143 PLTP SULF2 AC108448.2 SLC37A3 NPC2 TENM4 OSTN PJA1 FKBP7 COL14A1 AC108463.2 BICD1 H2BW2 WFDC10B SH3GLB1 PODN CSRNP2 ZNF423 CACNG7 EPHA6 SEMA6D EDNRA DOK5
ACTC1 LRRN2 PLXDC2 COPS8 NRP2 PLPPR3 WNT4 RAB34 GLI2 MRAS CDX1 ARMC9 HOXB1 CYBRD1 PDGFD MLLT11 SMAD9 MEIS3 OSR2 FAM171A2 MN1 CMTM3 BTBD17 P4HA2 KCND2
RSPO3 PITX3 NRSN2 DRAM1 NXN HPSE2 ST3GAL5 RP11-152F13.10 RP11-139K1.2 PLK2 FKBP14 ADGRA2 CRISPLD1 DOCK11 MSX2 AMHR2 SGCD DIRC3 HEXA SAMD14 MMP23A LRCH2 PYGO1 TAS2R5 OLFML3
CNN2 PCDH18 GPM6B APH1B SALL3 LRRN4 IL6ST CCDC8 IFI16 NAALAD2 MPZL1 SOSTDC1 MMP23B FZD7 SLC5A7 EFEMP2 RP13-565O16.2 ZNF346 CYP1B1 NSG1 AC009474.2 LSAMP AP000349.1 AP000349.2 SNRPCP17
RBMXP4 PCDHB2 U51561.1 RPL12P44 RP4-799G3.1 PTN BBS12 ATF4P3 TATDN2P3 PLAAT5 ARMCX3 DLK1 BAMBI P3H1 VAMP3 RP11-416A17.1 RNPS1 ATP6AP2 DCLK2 CCNI HTR7 PRR16 PTPN13 ART5 GPR161
IGFBP6 RP11-428I12.1 TUBA1A PABPC5 GNPDA1 ZMYM4 CRTAP EVC2 NEO1 RP11-700P18.2 SLC4A8 TUB DZIP1 OSR1 PLP1 MYOZ3 IGDCC4 MYH10 MTND1P22 TBC1D20 NCS1 TP53BP1 KIRREL1 GPR63 CABCOCO1
CPNE2 COL8A2 TYRO3 GPNMB COL15A1 SLC26A2 TMEM190 SMARCD3 CHRNA6 EIF4BP4 CTSB CCL7 RP11-63K6.4 RP11-746M1.8 HOXB4 FZD1 RP11-146F11.2 RBM45 KCTD8 ARNT2 SPRR2E UBE2V1P11 SYNDIG1 RPL39P34 DIRC1
